Structure: cranial synchondrosis
Species: Mus musculus
Database: Alliance of Genome Resources curated wild-type expression
Identifier: EMAPA:35264
Parent terms: part of chondrocranium
Aspect: anatomical structure

Genes expressed here (15):
- H4c3 (H4 clustered histone 3): (TS27, RNA in situ) PMID:16935278; (TS23, RNA in situ) PMID:16935278; 1 more
- Col10a1 (collagen, type X, alpha 1): (TS23, RNA in situ) PMID:16935278; (TS25, RNA in situ) PMID:16935278
- Acan (aggrecan): (TS27, RNA in situ) PMID:16935278; (TS23, RNA in situ) PMID:16935278; 1 more
- Vegfa (vascular endothelial growth factor A): (TS25, RNA in situ) PMID:16935278
- Bmp3 (bone morphogenetic protein 3): (TS28, RNA in situ) PMID:17066377; (TS27, RNA in situ) PMID:17066377
- Spp1 (secreted phosphoprotein 1): (TS25, RNA in situ) PMID:16935278; (TS23, RNA in situ) PMID:16935278
- Mmp9 (matrix metallopeptidase 9): (TS25, RNA in situ) PMID:16935278
- Bmp6 (bone morphogenetic protein 6): (TS27, RNA in situ) PMID:17066377; (TS24, RNA in situ) PMID:17066377; 1 more
- Ptch1 (patched 1): (TS23, RNA in situ) PMID:16935278
- Pthlh (parathyroid hormone-like peptide): (TS23, RNA in situ) PMID:16935278
- Bmp2 (bone morphogenetic protein 2): (TS28, RNA in situ) PMID:17066377; (TS24, RNA in situ) PMID:17066377; 1 more
- Pth1r (parathyroid hormone 1 receptor): (TS23, RNA in situ) PMID:16935278
- Smo (smoothened, frizzled class receptor): (TS23, RNA in situ) PMID:16935278
- Sp7 (Sp7 transcription factor 7): (TS25, RNA in situ) PMID:16935278
- Ihh (Indian hedgehog): (TS23, RNA in situ) PMID:16935278
